Organism: Rattus norvegicus
Source: Alliance of Genome Resources disease annotations
Evidence codes: IEA electronic annotation

Associated genes (4):
- Chit1 (chitinase 1): marker via orthology, IEA based on CHIT1 (Hsa)
- Dennd1b (DENN domain containing 1B): implicated via orthology, IEA based on DENND1B (Hsa)
- Pcdh1 (protocadherin 1): implicated via orthology, IEA based on PCDH1 (Hsa)
- Pkdcc (protein kinase domain containing, cytoplasmic): implicated via orthology, IEA based on PKDCC (Hsa)

Further genes annotated to more specific terms (45):
Cysltr1 Ptgdr2 Nos2 RT1-Db1 RT1-S3 Ptgir Gc Tap2 RT1-DOa Fancc RT1-M10-ps4 Ptger4 RT1-Ba RT1-Db2 Ccl5 Ctnna3 RT1-A1 H2-m10.6l Cysltr2 Tbxa2r Cacng6 RT1-B Ptgdr RT1-Bb RT1-CE1
Tbx21 Tacr1 Ptger2 Alox5 Ptger3 Spink5 RT1-CE16 Ptgfr RT1-Hb-ps1 RT1-CE2 Ccr3 RT1-A2 Ptgdrl1 Hspa1b Ltc4s RT1-CE11 RT1-CE14 Ptgs2 Il4 RT1-M2

Disease: intrinsic asthma
A chronic asthma that is triggered by factors not attributable to allergies.
Identifier: DOID:9360
Synonyms: non-atopic asthma
Parent terms: is a chronic asthma
Child terms with annotated genes: environmentally induced asthma (15); exercise-induced bronchoconstriction (4); aspirin-induced respiratory disease (28)
